Organism: Homo sapiens
Source: Enrichr library Rare Diseases AutoRIF ARCHS4 Predictions
Set type: genes associated with a disease
Resource: https://amp.pharm.mssm.edu/geneshot/

Genes (200):
ABCD1, ABTB2, AC013461.1, ACADVL, ACO2, ACTN2, ADCY5, ADCY6, ADPRHL1, AKT1S1, ALDH4A1, ALPK2, ALPK3, ANKRD1, ANXA11, ARHGAP31, ARHGEF10L, ARHGEF11, ATP2A2, BCL3, C6, CASQ2, CAST, CD81, CDC42BPB,
CEBPB, CH17-472G23.4, CHMP4B, CKMT2, CLIC5, CLPTM1, CLUH, CMYA5, CORO6, CRAT, CSRP3, CTNNA3, CTSZ, CYP2J2, DAPK3, DCAF6, DES, DLST, DUSP3, EHD1, ENG, EPAS1, ESRRA, FABP3, FBXO40,
FHL2, FHOD3, FITM1, FURIN, FYCO1, GAA, GOT1, GPD1L, GRINA, GRN, GSN, GYS1, H6PD, HHATL, HPR, HRC, HSPB3, HSPB6, HSPB7, HSPB8, INF2, INPP5A, ITGA7, JPH2, KIF13A,
KIF1C, KLHL31, LAMA2, LAMB2, LAMP1, LDB3, LDHD, LIMS2, LMOD2, MAFK, MAOB, MAP4, MAP7D1, MAPKAPK2, MB, MFN2, MGAT1, MLIP, MMP15, MMP19, MRAS, MYBPC3, MYH6, MYH7, MYL3,
MYL4, MYL7, MYO18A, MYO18B, MYOM1, MYOM2, MYOM3, MYOZ2, MYPN, MYZAP, NEBL, NFE2L1, NKX2-5, NMRK2, NPY6RP, NRAP, NUCB1, OBSCN, OGDH, OGFR, OPTN, PACSIN3, PALM2AKAP2, PDE4DIP, PDLIM5,
PERM1, PFKFB3, PGM1, PGM5, PKP2, PLEKHM2, PLN, POPDC2, PPP1R12B, PPP1R12C, PRKACA, PRSS42P, PTP4A3, PXDC1, RBM24, RHOQ, RP11-415I12.2, RRAD, RYR2, S100A1, SAMD4A, SCN5A, SDF4, SGCG, SH3RF2,
SLC12A4, SLC25A4, SLC41A1, SLC4A3, SMPX, SMYD1, SNTA1, SORBS1, SORBS3, SPEG, SPHK1, SPHKAP, SPSB1, SRC, SRL, STYXL2, SVIL, SYNM, SYNPO, SYNPO2L, TAOK2, TCAP, TECRL, TICAM1, TJP2,
TMBIM1, TMEM127, TMEM63B, TNIP1, TNNC1, TNNI3, TNNI3K, TNNT2, TNS1, TNS2, TOM1, TOM1L2, TPCN1, TRIM54, TRIM63, TRIP10, TSPAN9, TTN, UNC45B, WDTC1, WI2-1896O14.1, XIRP1, ZBTB47, ZDHHC5, ZNF865

Set: Single ventricular heart
